# late endosome to Golgi transport

Organism: Schizosaccharomyces pombe
Source: Gene Ontology annotations
Aspect: biological process
Evidence codes: IBA biological aspect of ancestor

The directed movement of substances from late endosomes to the Golgi.

Genes annotated directly (1):
- snx3 (sorting nexin Snx3): involved in, IBA

Identifier: GO:0034499
Synonyms: prevacuolar endosome to Golgi transport; PVE to Golgi transport
Parent terms: is a retrograde transport, endosome to Golgi; is a Golgi vesicle transport
